GO term: pyrimidine nucleotide-sugar transmembrane transport
Species: Xenopus tropicalis
Database: Gene Ontology annotations
Description: The process in which a pyrimidine nucleotide-sugar is transported across a membrane. Pyrimidine nucleotide-sugars are pyrimidine nucleotides in glycosidic linkage with a monosaccharide or monosaccharide derivative.
Identifier: GO:0090481
Synonyms: pyrimidine nucleotide-sugar membrane transport
Parent terms: is a nucleotide-sugar transmembrane transport
Child terms with annotated genes: CMP-N-acetylneuraminate transmembrane transport (1); UDP-galactose transmembrane transport (2); UDP-N-acetylglucosamine transmembrane transport (1)
Aspect: biological process
Evidence codes: IEA electronic annotation

Genes annotated directly: acts upstream of or within, IEA (6):
slc35a1, slc35a2, slc35a3, slc35a3.2, slc35a4, slc35a5

Further genes annotated to more specific terms (2):
slc35b4, slc35b1
